M19 metallopeptidases
Homo sapiens, HGNC gene groups

These genes encode zinc dependent metallopeptidases that require cocatalytic metal ions. References: PMID:12144777.

Identifier: HGNC group 1445

Members (3):
- DPEP1 (dipeptidase 1)
- DPEP2 (dipeptidase 2)
- DPEP3 (dipeptidase 3)
